# MYT1 (myelin transcription factor 1)

Organism: Homo sapiens
Source: ChEA3, Enrichr query co-occurrence library
Content: the 300 genes that most often appear with the factor in gene lists submitted for enrichment analysis

Co-occurring genes (299):
CACNA1A, INSM1, CHD6, NFASC, LHFPL3, ST18, DCX, CRMP1, CELF3, PXDN, NCOA3, NRXN1, RTN1, SNAP25, DPYSL2, GNG4, NEUROD1, ELAVL4, CADPS, CAMK2B, RUNX1T1, FZD9, CHGA, INA, CHGB,
ELAVL3, SCN3A, PTP4A3, SOX11, SGCG, CACNA1B, KIF5C, KCNQ2, STMN2, CELSR3, GABRB3, MYT1L, GRIA2, SRRM4, NCAM1, DACH1, SYT4, SCN3B, KIF1A, BCL11A, ASCL1, MAPT, SLIT3, PTPRN2, SYT7,
DPYSL5, NEFM, BRSK2, CNTN2, CPLX2, PROX1, DCC, MAP1B, SEZ6, NRCAM, DLL1, HOOK2, OLFM1, GAD1, STMN3, CNTNAP2, FMN2, NFIA, ADGRV1, DNER, AURKB, KIF5A, LRIG1, BSN, ADCY1,
GDAP1L1, UNC13A, ANK3, SEZ6L, RAB3C, ONECUT2, NFIB, GNAO1, CELF4, AP3B2, METAP2, ELAVL2, PCLO, CACNA1H, ANK1, SYP, CXXC4, CUX2, CADPS2, ATP1A3, ADGRG1, ETV1, EEF1A2, CDH4, SYT13,
STXBP5L, PLPPR3, RIMBP2, LGALS12, STMN4, GAP43, NRXN3, DPP6, TRPM2, DISP3, CDK5R1, GPM6A, ROBO2, DPYSL3, SYT1, PLXNA2, NCALD, NOL4, SOX5, NTRK2, ABAT, NMNAT2, HOOK1, SMPD3, ATP2B4,
BCL11B, GRM4, CTNNA2, PCSK2, LPAR1, CACNA1C, DLL3, DSCAML1, TAGLN3, ST8SIA3, SLC1A2, RIMS2, KIF26B, NEFL, MAPK8IP2, NNAT, KCNB1, MCF2L, KALRN, NRXN2, LHX2, LMO3, L1CAM, FANCA, ACTL6B,
PHF21B, SRGAP3, ANKS1B, GRIK3, CADM1, PPM1E, NPTX1, RUNDC3A, GPRIN1, PAX6, EBF3, MGAT5B, ARHGEF7, CTNND2, LRCH4, ESRRG, HES6, VCAN, NPPC, SEMA6A, MTSS1, PTPRZ1, CXCR4, TENM4, ERBB4,
BMP7, SOX2, ATP8A1, NCKAP5, TUBB3, KCNMA1, CHRNB2, TOX3, TRIM9, MRTFA, NCAN, EBF1, CELSR1, SCG2, CLASP1, DDC, RHBDL3, KCNH2, CACNA1E, NSG2, IGFBP5, SCG5, TTYH1, LMO1, EPHB1,
MEIS2, NAV2, NELL2, NAV1, KIF21B, CHD7, MIAT, S100G, UNC79, ADD2, NR2F1, CDKN1A, ASTN1, GSE1, PLCH2, KCNC1, CDH19, CAMTA1, GRIK5, SRCIN1, EYA2, SHANK2, LINGO1, TUBB2B, SULT4A1,
SEMA6D, RAP1GAP, NPTX2, ABCC8, SLC8A1, PTPRT, PDE2A, GADD45G, PCP4, BACH2, RELN, JPH3, CDH2, HHAT, POU3F2, SORBS2, FGFR1, RORA, CACNG4, GREB1, CACNA1D, RFX3, COL9A3, PTPRD, UNC80,
CLSTN2, NR4A2, APBA2, TOX, MAPK10, SETBP1, DPYSL4, PCDH8, ARK2C, ANK2, JAKMIP2, EGR1, GAD2, PKN1, CDKN1C, CYFIP2, SOX4, CBFA2T3, ZNF462, DLEC1, PCDHB16, B3GAT1, PLXNA4, ZFHX4, TCF7L2,
DNAJC6, FGFR3, SLC8A2, SDK2, DLGAP1, ZSWIM5, LSAMP, CORO2B, PCSK1, UNC5A, CACNA2D3, CNTN1, BTG2, DCLK1, DDX11, APLP1, CSRNP3, CPE, REEP1, CACNA2D2, FOS, ADGRB3, TNR, PLEKHA6
